Organism: Homo sapiens
Source: DisGeNET, all sources
Class: Disease or Syndrome

Score 0.3 or more (1):
TBX22

Score below 0.1, mostly text-mined (8):
- CPOX (coproporphyrinogen oxidase)
- EBP (EBP cholestenol delta-isomerase)
- IRF6 (interferon regulatory factor 6)
- PGK1 (phosphoglycerate kinase 1)
- NECTIN1 (nectin cell adhesion molecule 1)
- SUMO1 (small ubiquitin like modifier 1)
- CPXCR1 (CPX chromosome region candidate 1)
- KLHL4 (kelch like family member 4)

Disease: CLEFT PALATE, X-LINKED
UMLS: C1844830
